Gene list: TG(18:3(9Z,12Z,15Z)/14:0/18:4(6Z,9Z,12Z,15Z))
Species: Homo sapiens
Database: Harmonizome dataset HMDB Metabolites of Enzymes
Link: http://www.hmdb.ca/metabolites/HMDB55149
Set type: metabolite
Association: protein-metabolite associations by manual literature curation
Measurement: association by literature curation

Genes (34):
APOA1, APOA4, APOA5, APOB, APOC3, APOE, CD36, CEL, CES1, CETP, CPT1A, CPT1B, CPT2, DGAT1, DGAT2, LIPA, LIPC, LIPE, LIPF, LIPG, LPL, MGLL, MOGAT1, MOGAT2, MOGAT3,
MTTP, P4HB, PLB1, PNLIP, PNLIPRP1, PNLIPRP2, PNPLA3, PNPLA4, SLC27A1
